Organism: Homo sapiens
Source: Enrichr library Transcription Factor PPIs
Set type: proteins that physically interact with the named protein or belong to its complex

Genes (40):
- ACY3 (aminoacylase 3)
- AJUBA (ajuba LIM protein)
- CDK7 (cyclin dependent kinase 7)
- DMPK (DM1 protein kinase)
- EIF3I (eukaryotic translation initiation factor 3 subunit I)
- H2AZ1 (H2A.Z variant histone 1)
- HACE1 (HECT domain and ankyrin repeat containing E3 ubiquitin protein ligase 1)
- HMGA1 (high mobility group AT-hook 1)
- IL24 (interleukin 24)
- ITGB1BP2 (integrin subunit beta 1 binding protein 2)
- LSR (lipolysis stimulated lipoprotein receptor)
- MAP6 (microtubule associated protein 6)
- MAPK14 (mitogen-activated protein kinase 14)
- MAPK3 (mitogen-activated protein kinase 3)
- MAPK9 (mitogen-activated protein kinase 9)
- MRPL12 (mitochondrial ribosomal protein L12)
- MTMR6 (myotubularin related protein 6)
- NCOA1 (nuclear receptor coactivator 1)
- NCOA3 (nuclear receptor coactivator 3)
- NCOR1 (nuclear receptor corepressor 1)
- NCOR2 (nuclear receptor corepressor 2)
- NR0B2 (nuclear receptor subfamily 0 group B member 2)
- NR2F6 (nuclear receptor subfamily 2 group F member 6)
- OIP5 (Opa interacting protein 5)
- PNRC1 (proline rich nuclear receptor coactivator 1)
- PNRC2 (proline rich nuclear receptor coactivator 2)
- PUS1 (pseudouridine synthase 1)
- RHPN2 (rhophilin Rho GTPase binding protein 2)
- RXRA (retinoid X receptor alpha)
- RXRB (retinoid X receptor beta)
- RXRG (retinoid X receptor gamma)
- SMAD3 (SMAD family member 3)
- SORBS3 (sorbin and SH3 domain containing 3)
- SPHK1 (sphingosine kinase 1)
- SRC (SRC proto-oncogene, non-receptor tyrosine kinase)
- SRF (serum response factor)
- SUZ12 (SUZ12 polycomb repressive complex 2 subunit)
- UBC (ubiquitin C)
- ZNF423 (zinc finger protein 423)
- ZNF576 (zinc finger protein 576)

Gene list: RARG
